hydrochlorothiazide
Homo sapiens, Harmonizome dataset GeneRIF Biological Term Annotations

Set type: biological term
Association: gene-biological term associations from literature-supported statements describing functions of genes
Measurement: association by literature curation

Genes (10):
ACE, ADD1, CYP11B2, GRK2, NEDD4L, NPPA, SLC22A6, SLC22A8, TCF7L2, WNK1
